Organism: Mus musculus
Source: PathWhiz, Enrichment Map gene sets
Note: members projected from human orthologs

Genes (29):
- Dffb (DNA fragmentation factor, beta subunit)
- Pak2 (p21 (RAC1) activated kinase 2)
- Prkdc (protein kinase, DNA activated, catalytic polypeptide)
- Map3k1 (mitogen-activated protein kinase kinase kinase 1)
- Casp3 (caspase 3)
- Jun (Jun proto-oncogene, AP-1 transcription factor subunit)
- Daxx (Fas death domain-associated protein)
- Map2k4 (mitogen-activated protein kinase kinase 4)
- Fas (Fas cell surface death receptor)
- Casp6 (caspase 6)
- Parp1 (poly (ADP-ribose) polymerase family, member 1)
- Ripk2 (receptor (TNFRSF)-interacting serine-threonine kinase 2)
- Lmnb1 (lamin B1)
- Lmnb2 (lamin B2)
- Rb1 (RB transcriptional corepressor 1)
- Pak1 (p21 (RAC1) activated kinase 1)
- Cflar (CASP8 and FADD-like apoptosis regulator)
- Dffa (DNA fragmentation factor, alpha subunit)
- Faf1 (Fas-associated factor 1)
- Ptpn13 (protein tyrosine phosphatase, non-receptor type 13)
- Arhgdib (Rho, GDP dissociation inhibitor beta)
- Casp8 (caspase 8)
- Fadd (Fas associated via death domain)
- Casp7 (caspase 7)
- Fasl (Fas ligand)
- Map3k7 (mitogen-activated protein kinase kinase kinase 7)
- Sptan1 (spectrin alpha, non-erythrocytic 1)
- Mapk8 (mitogen-activated protein kinase 8)
- Lmna (lamin A)

Pathway: FAS signaling pathway ( CD95 )
Identifier: PW070709
